# NADPH dehydrogenase activity

Organism: Bos taurus
Source: Gene Ontology annotations
Aspect: molecular function
Evidence codes: IEA electronic annotation; ISS sequence or structural similarity

Catalysis of the reaction: NADPH + H+ + acceptor = NADP+ + reduced acceptor.

Genes annotated directly (1):
- PYROXD1 (pyridine nucleotide-disulphide oxidoreductase domain 1): enables, IEA; ISS

Further genes annotated to more specific terms (9):
CBR1, TP53I3, AKR1C3, CRYZ, VAT1L, CBR4, RTN4IP1, VAT1, AIFM2

Identifier: GO:0003959
Parent terms: is a oxidoreductase activity, acting on NAD(P)H
Child terms with annotated genes: quinone reductase (NADPH) activity (4); NADPH dehydrogenase (quinone) activity (6)
